# PMC3547811-1752-0509-6-152-S3.xlsx-Sheet1-Additional File 3 Lists Of The Core Gene Regulatory Networks GRNs Up-regulated By Torcetrapib

Organism: Homo sapiens
Source: Enrichr library Rummagene signatures
Set type: gene sets mined from supplementary tables of open-access papers
Resource: https://rummagene.com/

Labelled up (39):
ABI1 ABL1 ASAP1 BID CASP2 CBL CD19 CFLAR CRKL ERBB2 EZR FADD FAS FASLG FRS2 GRB10 GRB2 INPP5D IRS1 MAPK8 NCK1 PDGFRB PTK2B RB1 RHOA
SHC1 SKI SMARCA4 SMURF1 SNX1 SOCS1 SOS1 SRC STAT5A STAT5B TNFRSF10A TNFRSF10B TNFRSF10C TNFRSF10D

Study: PMC3547811
